Organism: Mus musculus
Source: Enrichr library MGI Mammalian Phenotype Level 4 2024
Set type: genes associated with a phenotype
Resource: http://www.informatics.jax.org/

Genes (572):
Foxp3, Twist2, Nt5e, Taf9b, Speg, Tox, Xirp1, Il15, Amelx, Lmtk2, Ubr2, Fbn1, Dstn, Ippk, Msh3, Adipoq, Mir1a-2, Wfdc2, Nprl3, Nnat, Pdcd1, Wnt11, Crx, Hsd17b4, Mfng,
Mark2, Ptgis, Lama4, Plat, GULOP, Parva, Nebl, Lst1, Nrxn2, Fndc3b, Bloc1s6, Cnnm2, Ivl, Trappc2l, Tnfrsf1a, Npr1, Dgat2l6, Dnase1, Spz1, CCL15, Akap10, Lrrc10, Ace2, Sumf1, Pde6b,
Abl1, Prg3, Gabrr2, Csnk2a1, Phc3, Tmub2, Prpf38b, Rgcc, Ssr1, Mmp2, Armcx1, Rasd1, Rtn4rl2, Spryd4, Wdhd1, Cdan1, Efnb2, Cdh2, Ctnnbip1, Galnt1, Cln8, Rtl5, Pla2g2f, Padi4, TOPORSLP,
Crlf2, Arl9, Akap12, Abcc9, Sumo1, Rbm20, Ndufs6, Ap2s1, Jup, Tcf7l1, Cdc50b, Agpat5, Tnnt2, PRAMEF1, Il20rb, Pou2f3, Pfkm, Pdgfb, Actl7b, Atp1a1, Sult1a1, Esr2, Akap13, Des, Sos1,
C5ORF34, Idua, Cops7a, Fgf20, Sephs2, Gna15, Mbd6, Dpm2, Slc38a11, Cd2ap, Cst6, Arhgap19, P3h1, Cd27, Cabp4, Arih2, Tiparp, Rpl12, Arf4, Abca5, Gnptab, Tmem184b, Agtr1a, Ltbp4, Gpr65,
Marveld3, Lasp1, Fgf9, Ptchd4, Etv6, Hbegf, Cab39l, Prelid2, Ccdc92, Slc10a1, Unc119, Cd300e, Tfr2, Nexn, Vldlr, Mycbp2, Lmod3, Thoc1, Huwe1, Aldh1a2, Hey2, Eloa, Csnk2a2, Rbm22, Dkk4,
Pglyrp4, Sptbn1, Luc7l, Ift122, Scel, Prkg1, Sphk1, Dtx4, Klhl10, Zbtb46, Gpld1, Casc3, Nrg1, Ebf1, Ppp2r5c, Snrnp200, Trp53, Chd2, Pms1, Esrp2, Lta, Ankfy1, Krit1, Grp, Sik2,
Alpk3, Ifi204, Fam53a, Tal1, Erf, Btbd18, Daxx, Amer1, Tdo2, Fam120c, Slc38a7, Fgd5, Tnxb, Tsc1, Zbtb16, Slc35b4, Lactb, Sack1d, Negr1, Ptprb, Naa38, Tekt1, Sox21, Calb1, Myb,
Rnd3, Flt3, Txndc5, Myoz2, Ptpn14, Lrrc17, Fzd5, Ankub1, Spred1, Fcrla, Cops8, Fbxl3, Nlrp9b, Fat3, Srr, Baat, Arl5c, Ncoa5, Ptprs, Crygc, Gpx5, Cd36, Scarb1, Lipe, Traf6, Hivep1,
Ntf3, Hopx, Raf1, Lrig3, Hdac2, Gpbar1, Lhfpl6, Pitx2, Clcnka, Setd5, Abhd17c, Ctsl, Brd2, Cimap1d, Abtb1, Ptprm, Ube4b, Evc2, Actc1, Apobec1, Fzr1, Ahr, Kras, Smim8, Dhcr7,
Scg5, Klf9, Tmem160, Tbx5, Calcb, Gpr139, Disc1, Tspan32, Wdr11, Tmem100, Cd83, Rnf10, Plce1, Edar, Krt1, Cdkn1b, Chrnb2, Ntrk3, Stx11, P2ry13, Peli1, Sptb, Myc, Btbd8, Krt27,
Stim1, Fstl3, Spata22, Dnase1l2, Eaf2, Pla2g4a, Gjc1, Cep83, Mylk3, Naa10, Sbf1, C4ORF19, Cabcoco1, Sowaha, Chsy1, Rnf168, Brinp3, Igf2r, Larp1, Cacnb2, Dpy19l1, Rnf31, Kcnj8, Nck1, Fbn2,
Atp5mg, Notch3, Adrb2, Ddx54, Churc1, Gas6, Snai2, Fbxo25, C19ORF38, Rnf208, Cand1, Adamtsl3, Camk4, Tfap4, Thbs1, Ryr2, Calhm1, Rlim, Ly86, Trex1, Ucn3, Ces1g, Mapkapk3, Med1, Ece1,
Cndp2, Ms4a3, Cer1, Gpx7, Ccn3, Fgfr1, Sirt1, Msantd1, Ackr3, Dnah6, Tph1, Havcr2, Amigo3, Adamts9, Atf2, Efemp2, Pate2, Fgb, Exosc3, Foxo4, Btbd7, Il6, Sall3, Gars1, Adam17,
Hand1, Atg7, Arhgef16, Zc3h8, Tmem237, Enam, Tyro3, Mllt10, Rap1gds1, Tomm6, Grin2b, Hpgds, Ube2b, Hacl1, Grk5, C3ORF70, Aoc1, Crabp2, Vegfd, Dmd, Gkn1, Kcnab3, Canx, Psmb11, Mybpc3,
Riok2, Nppa, Cngb3, Eif2ak1, Ago2, Prss1, Sting1, Six1, Aebp1, Emc8, Cdkn1a, Cyren, Plppr5, Cmtm3, Enpp1, Eng, Odf4, Ccr3, Slc25a3, B3gnt7, Gnb4, Ascl5, Ebf2, Dot1l, Ranbp10,
Cxcl17, Mbd4, Ptpn11, Cacnb3, Cul5, Ergic3, Dazap1, Dach2, Nhlrc3, Casp8, Marveld2, Mplkip, Birc6, Nkx2-5, Cyb561, Dusp14, Gak, Ephb1, Rbl2, Ncbp3, Arg2, Hmox2, Fam167a, Klhl6, Cyp27a1,
Nos3, Nr1d1, Ly6e, Sod2, Atf4, Sox14, Crbn, Braf, Snrk, Gm28042, Otol1, Fsd2, Drgx, Lef1, Entpd8, Prkab1, Grik5, Hoxa10, Cdk9, Cfb, Ubqln4, Cobl, ZNF398, Pgc, Lgr6,
Klf15, VNN3P, Cabin1, Dgkq, Emx1, Gata5, Zrsr2, Kdm3a, Rassf8, Septin6, Bbox1, Adam8, Chst2, Fbxo44, Flvcr1, Cap2, Gdf2, Gprc6a, Cygb, Qki, Asxl2, Lama5, Niban1, Spred2, Rnd2,
Rnf19b, Rhag, Fosb, Il1r1, Mtap, Lnpep, Tgfbr2, Sema6c, Folr1, C16ORF89, Acvrl1, Maf, Ccr2, Zbed4, Gpsm1, Zfat, Ss18, Mtpap, Npr3, Chic2, Fkbp1a, Vamp4, Lancl2, Csrp3, Gaa,
Hddc3, Rbms1, Vegfa, Dbn1, Zfp474, Fah, Cacna1f, Higd2a, Adgrf1, Mks1, Steap3, Cilk1, Mthfd2l, Ep300, Ssbp2, Sema4d, Enkd1, Gabra5, Col1a2, Marchf3, Plekha8, Fam185a, Rab32, Ccdc110, Cimap1b,
Spta1, Crocc2, Lmna, Csf3r, Itsn2, Pdgfrb, Zfp354a, Zc2hc1c, Lhx5, Irx4, Nudt19, Prss35, F3, Ank1, Bysl, Kcna10, Arhgef12, Dcaf8, Itgav, Clps, Lrrtm2, Sstr2, Prss21, Pde6a, Dcxr,
Pank2, Uvrag, Gkn2, Pmch, Smyd1, Rhpn1, Nf1, Krtap17-1, Ryk, Dlc1, Ak7, Anxa1, Fes, Loricrin, Cnot7, Ate1, Bscl2, Erbb2, Pdlim7, Hs3st3b1, Bmp10

Gene list: Enlarged Heart MP:0000274
